palmitoleoyltransferase activity
Bos taurus, Gene Ontology annotations

Catalysis of the transfer of a palmitoleoyl group, a 16-carbon monounsaturated fatty acid (C16:1), to an acceptor molecule.

Identifier: GO:1990698
Parent terms: is a acyltransferase activity, transferring groups other than amino-acyl groups
Aspect: molecular function
Evidence codes: IEA electronic annotation

Genes annotated directly (1):
- PORCN (porcupine O-acyltransferase): enables, IEA
